microRNA set: negative regulation of telomere maintenance via telomere lengthening (GO:1904357)
Species: Rattus norvegicus
Database: miEAA, GO Annotations indirect mature

microRNAs (2):
rno-miR-7a-5p, rno-miR-7b
